# negative regulation of hepatic stellate cell activation

Organism: Mus musculus
Source: Gene Ontology annotations
Aspect: biological process
Evidence codes: IEA electronic annotation; ISO sequence orthology

Any process that stops, prevents or reduces the frequency, rate or extent of hepatic stellate cell activation.

Genes annotated directly (2):
- Cygb (cytoglobin): involved in, ISO
- Gclc (glutamate-cysteine ligase, catalytic subunit): involved in, ISO; IEA

Identifier: GO:2000490
Parent terms: is a negative regulation of cell activation; is a regulation of hepatic stellate cell activation
Regulates: negatively regulates hepatic stellate cell activation
